Organism: Homo sapiens
Source: miEAA, NPInter mature

microRNAs (14):
hsa-miR-4296, hsa-miR-1321, hsa-miR-4265, hsa-miR-940, hsa-miR-1262, hsa-miR-1207-3p, hsa-miR-4316, hsa-miR-608, hsa-miR-501-3p, hsa-miR-149-3p, hsa-miR-4322, hsa-miR-24-2-5p, hsa-miR-3160-3p, hsa-miR-1265

microRNA set: ATP1B2
